Organism: Rattus norvegicus
Source: Gene Ontology annotations
Aspect: biological process
Evidence codes: IEA electronic annotation; ISO sequence orthology

Genes annotated directly (1):
- Pptc7 (protein phosphatase targeting COQ7): involved in, IEA; ISO

GO term: positive regulation of ubiquinone biosynthetic process
Any process that activates or increases the frequency, rate or extent of ubiquinone biosynthetic process.
Identifier: GO:1904775
Synonyms: positive regulation of coenzyme Q biosynthesis; positive regulation of coenzyme Q biosynthetic process; positive regulation of ubiquinone anabolism; positive regulation of ubiquinone biosynthesis; positive regulation of ubiquinone formation; positive regulation of ubiquinone synthesis
Parent terms: is a positive regulation of biosynthetic process; is a regulation of ubiquinone biosynthetic process; is a positive regulation of small molecule metabolic process
Regulates: positively regulates ubiquinone biosynthetic process
